Organism: Homo sapiens
Source: Human Phenotype Ontology gene annotations

Genes with this phenotype in their diseases (2):
- PTGER2 (prostaglandin E receptor 2): asthma, nasal polyps, and aspirin intolerance (OMIM:208550)
- TBX21 (T-box transcription factor 21): asthma, nasal polyps, and aspirin intolerance (OMIM:208550)

Phenotype: Aspirin-induced asthma
A type of asthma in which aspirin and other nonsteroidal anti-inflammatory drugs (NSAIDs) that inhibit cyclooxygen-ase 1 (COX-1) exacerbate bronchoconstriction.
Identifier: HP:0012042
Parent terms: is a Asthma
